NFIA (Homo sapiens): relations recorded in curated interaction databases

NFIA interacts with ACIN1 (BioGRID) [PMID 22939629]; ADNP (BioGRID) [PMID 22939629]; AGR2 (BioGRID) [PMID 30575818]; AR (BioGRID) [PMID 33640491]; ARID1A (IntAct/BioGRID) [PMID 35140242]; ARID1B (IntAct/BioGRID) [PMID 35140242]; ARID3A (IntAct/BioGRID) [PMID 35140242]; ARID3B (IntAct/BioGRID) [PMID 35140242]; ARID4B (IntAct/BioGRID) [PMID 35140242]; ATXN1 (IntAct/BioGRID) [PMID 35140242]; ATXN1L (IntAct/BioGRID) [PMID 35140242]; BCL7C (IntAct/BioGRID) [PMID 35140242]; BCL9 (IntAct/BioGRID) [PMID 35140242]; BCOR (IntAct/BioGRID) [PMID 35140242]; BMI1 (IntAct) [PMID 34316702]; BRD3 (BioGRID) [PMID 30554943]; CCL8 (IntAct) [PMID 33179750]; CIC (IntAct/BioGRID) [PMID 29844126, 35140242]; CIT (BioGRID) [PMID 31586073]; COIL (BioGRID) [PMID 34079125]; CREB1 (IntAct/BioGRID) [PMID 25609649]; CREBBP (IntAct/BioGRID/HPRD) [PMID 10085123, 35140242]; DDA1 (BioGRID) [PMID 37689310]; DDX21 (BioGRID) [PMID 22939629]; DHX9 (BioGRID) [PMID 22939629].
NFIA interacts with DPF1 (IntAct/BioGRID) [PMID 35140242]; DPF2 (IntAct/BioGRID) [PMID 35140242]; DPY30 (IntAct/BioGRID) [PMID 35140242]; DTX2 (BioGRID) [PMID 35198878]; DYNLL2 (IntAct/BioGRID) [PMID 35140242]; E2F6 (IntAct/BioGRID) [PMID 35140242]; EHMT1 (IntAct/BioGRID) [PMID 35140242]; ELAVL1 (BioGRID) [PMID 19322201]; ELF1 (IntAct/BioGRID) [PMID 35140242]; ELF2 (IntAct/BioGRID) [PMID 35140242]; ELK3 (IntAct/BioGRID) [PMID 35140242]; EN1 (IntAct/BioGRID) [PMID 35140242]; EP300 (IntAct/BioGRID) [PMID 35140242]; ERG (IntAct/BioGRID) [PMID 35140242]; ETV3 (IntAct/BioGRID) [PMID 35140242]; ETV7 (IntAct/BioGRID) [PMID 35140242]; FBXO7 (BioGRID) [PMID 27503909]; FEV (IntAct/BioGRID) [PMID 35140242]; FOS (IntAct/BioGRID) [PMID 35140242]; FOXA1 (IntAct/BioGRID) [PMID 35140242]; FOXC1 (IntAct/BioGRID) [PMID 35140242]; FOXC2 (IntAct/BioGRID) [PMID 25609649]; FOXI1 (IntAct/BioGRID) [PMID 35140242]; FOXL1 (IntAct/BioGRID) [PMID 35140242]; FOXP1 (IntAct/BioGRID) [PMID 35140242].
NFIA interacts with FOXP4 (IntAct/BioGRID) [PMID 35140242]; FTSJ3 (BioGRID) [PMID 22939629]; GABARAPL1 (IntAct/BioGRID) [PMID 32296183]; GATA2 (IntAct/BioGRID) [PMID 35140242]; GATA3 (IntAct/BioGRID) [PMID 35140242]; GCM1 (IntAct/BioGRID) [PMID 35140242]; GOLGA2 (BioGRID) [PMID 34079125]; GPS2 (IntAct/BioGRID) [PMID 35140242]; GSE1 (IntAct/BioGRID) [PMID 35140242]; H2BC10 (BioGRID) [PMID 34079125]; H2BC4 (BioGRID) [PMID 34079125]; H2BC6 (BioGRID) [PMID 34079125]; H2BC7 (BioGRID) [PMID 34079125]; H2BC8 (BioGRID) [PMID 34079125]; H3-3A (BioGRID) [PMID 36089195]; H3-3B (BioGRID) [PMID 36089195]; H3C1 (IntAct/BioGRID) [PMID 29568061]; H3C10 (IntAct/BioGRID) [PMID 29568061]; H3C11 (IntAct/BioGRID) [PMID 29568061]; H3C12 (IntAct/BioGRID) [PMID 29568061]; H3C2 (IntAct/BioGRID) [PMID 29568061]; H3C3 (IntAct/BioGRID) [PMID 29568061]; H3C4 (IntAct/BioGRID) [PMID 29568061]; H3C6 (IntAct/BioGRID) [PMID 29568061]; H3C7 (IntAct/BioGRID) [PMID 29568061].
NFIA interacts with H3C8 (IntAct/BioGRID) [PMID 29568061]; H4C1 (BioGRID) [PMID 30804502]; H4C11 (BioGRID) [PMID 30804502]; H4C12 (BioGRID) [PMID 30804502]; H4C13 (BioGRID) [PMID 30804502]; H4C14 (BioGRID) [PMID 30804502]; H4C15 (BioGRID) [PMID 30804502]; H4C16 (BioGRID) [PMID 30804502]; H4C2 (BioGRID) [PMID 30804502]; H4C3 (BioGRID) [PMID 30804502]; H4C4 (BioGRID) [PMID 30804502]; H4C5 (BioGRID) [PMID 30804502]; H4C6 (BioGRID) [PMID 30804502]; H4C8 (BioGRID) [PMID 30804502]; H4C9 (BioGRID) [PMID 30804502]; HIVEP1 (IntAct/BioGRID) [PMID 35140242]; HMG20A (IntAct/BioGRID) [PMID 35140242]; HNF1B (IntAct/BioGRID) [PMID 35140242]; HNF4A (IntAct/BioGRID) [PMID 35140242]; HNRNPL (BioGRID) [PMID 28611215]; HNRNPU (BioGRID) [PMID 22939629]; HOXB9 (IntAct/BioGRID) [PMID 35140242]; HP1BP3 (BioGRID) [PMID 22939629]; IL31 (IntAct) [PMID 33179750]; IRF2BP2 (IntAct/BioGRID) [PMID 35140242].
NFIA interacts with IRF4 (IntAct/BioGRID) [PMID 35140242]; IRF8 (IntAct/BioGRID) [PMID 35140242]; JUN (IntAct) [PMID 25609649]; KDM2B (IntAct/BioGRID) [PMID 35140242]; KDM6A (IntAct/BioGRID) [PMID 35140242]; KLF12 (IntAct/BioGRID) [PMID 35140242]; KLF16 (IntAct/BioGRID) [PMID 35140242]; KLF3 (IntAct/BioGRID) [PMID 35140242]; KLF4 (IntAct/BioGRID) [PMID 35140242]; KLF5 (IntAct/BioGRID) [PMID 35140242]; KLF8 (IntAct/BioGRID) [PMID 35140242]; KMT2D (IntAct/BioGRID) [PMID 35140242]; LHX2 (IntAct/BioGRID) [PMID 35140242]; LHX3 (IntAct/BioGRID) [PMID 35140242]; LHX4 (IntAct/BioGRID) [PMID 35140242]; LMNA (IntAct/BioGRID) [PMID 29568061]; LUC7L3 (BioGRID) [PMID 22939629]; MAML1 (IntAct/BioGRID) [PMID 35140242]; MED15 (IntAct/BioGRID) [PMID 35140242]; MIDEAS (IntAct/BioGRID) [PMID 35140242]; MNX1 (IntAct/BioGRID) [PMID 35140242]; MYB (IntAct/BioGRID) [PMID 35140242]; MYC (BioGRID) [PMID 35013218]; MYOD1 (IntAct/BioGRID) [PMID 35140242]; NCOA2 (IntAct/BioGRID) [PMID 35140242].
NFIA interacts with NCOA3 (IntAct/BioGRID) [PMID 35140242]; NCOR1 (IntAct/BioGRID) [PMID 35140242]; NCOR2 (IntAct/BioGRID) [PMID 35140242]; NFIB (IntAct/BioGRID) [PMID 26871637, 28514442, 33961781, 35140242]; NFIC (IntAct/BioGRID) [PMID 35140242]; NFIX (IntAct/BioGRID) [PMID 35140242]; NHLH1 (IntAct/BioGRID) [PMID 35140242]; NOP2 (BioGRID) [PMID 22939629]; NOP56 (BioGRID) [PMID 22939629]; NR2C1 (IntAct/BioGRID) [PMID 35140242]; NR3C1 (BioGRID) [PMID 31182584]; NUP43 (BioGRID) [PMID 37689310]; PARP1 (BioGRID) [PMID 34079125]; PAX2 (IntAct/BioGRID) [PMID 35140242]; PAX5 (BioGRID) [PMID 35140242]; PAX6 (IntAct/BioGRID) [PMID 35140242]; PAX7 (IntAct/BioGRID) [PMID 35140242]; PAX8 (IntAct/BioGRID) [PMID 35140242]; PAX9 (IntAct/BioGRID) [PMID 35140242]; PAXIP1 (IntAct/BioGRID) [PMID 35140242]; PCDHA2 (BioGRID) [PMID 22939629]; PLEKHF2 (IntAct/BioGRID) [PMID 32296183]; PRDM1 (IntAct/BioGRID) [PMID 35140242]; PRR12 (IntAct/BioGRID) [PMID 35140242]; QSER1 (IntAct/BioGRID) [PMID 35140242].
NFIA interacts with RBM25 (BioGRID) [PMID 22939629]; RBPJ (IntAct/BioGRID) [PMID 25609649]; RLIM (IntAct/BioGRID) [PMID 35140242]; RPL37A (BioGRID) [PMID 22939629]; RPS11 (BioGRID) [PMID 22939629]; RPS13 (BioGRID) [PMID 22939629]; RPS24 (BioGRID) [PMID 22939629]; RPS6 (BioGRID) [PMID 22939629]; RRP7A (BioGRID) [PMID 22939629]; RRS1 (BioGRID) [PMID 22939629]; RYBP (IntAct) [PMID 34316702]; SAP18 (BioGRID) [PMID 22939629]; SATB2 (IntAct/BioGRID) [PMID 35140242]; SFN (BioGRID) [PMID 35140242]; SIX4 (IntAct/BioGRID) [PMID 35140242]; SMAD2 (BioGRID) [PMID 18215124]; SMAD3 (BioGRID) [PMID 18215124]; SMAD4 (BioGRID) [PMID 18215124]; SMARCA2 (IntAct/BioGRID) [PMID 35140242]; SMARCD1 (IntAct/BioGRID) [PMID 35140242]; SMARCD2 (IntAct/BioGRID) [PMID 35140242]; SNRNP40 (BioGRID) [PMID 37689310]; SON (BioGRID) [PMID 22939629]; SOX10 (IntAct/BioGRID) [PMID 35140242]; SOX15 (IntAct/BioGRID) [PMID 35140242].
NFIA interacts with SOX17 (IntAct/BioGRID) [PMID 35140242]; SOX2 (IntAct/BioGRID) [PMID 28794006, 35140242]; SOX5 (IntAct/BioGRID) [PMID 35140242]; SOX6 (IntAct/BioGRID) [PMID 35140242]; SOX9 (IntAct/BioGRID) [PMID 35140242]; SP7 (IntAct/BioGRID) [PMID 35140242]; SRSF10 (BioGRID) [PMID 22939629]; SRSF3 (BioGRID) [PMID 22939629]; SRSF7 (BioGRID) [PMID 22939629]; SSBP1 (IntAct/BioGRID) [PMID 35140242]; SSBP3 (IntAct/BioGRID) [PMID 35140242]; SURF4 (BioGRID) [PMID 22939629]; TBL1X (IntAct/BioGRID) [PMID 35140242]; TBR1 (IntAct/BioGRID) [PMID 35140242]; TBXT (IntAct/BioGRID) [PMID 35140242]; TCF7L2 (IntAct/BioGRID) [PMID 35140242]; TEAD1 (IntAct/BioGRID) [PMID 35140242]; TERF2IP (BioGRID) [PMID 34079125]; TFAP4 (BioGRID) [PMID 19505873]; TLE1 (IntAct/BioGRID) [PMID 35140242]; TLE3 (IntAct/BioGRID) [PMID 35140242, 37689310]; TLE5 (IntAct/BioGRID) [PMID 35140242]; TLK2 (IntAct) [PMID 33323470]; TLX1 (IntAct/BioGRID) [PMID 35140242]; TLX2 (IntAct/BioGRID) [PMID 35140242].
NFIA interacts with TLX3 (IntAct/BioGRID) [PMID 35140242]; TNFSF18 (IntAct) [PMID 33179750]; TPBG (BioGRID) [PMID 22939629]; TRA2A (BioGRID) [PMID 22939629]; TRA2B (BioGRID) [PMID 22939629]; TRIM55 (BioGRID) [PMID 22939629]; TRPS1 (IntAct/BioGRID) [PMID 35140242]; UBC (BioGRID) [PMID 28190767]; UTP14A (BioGRID) [PMID 22939629]; VSX1 (IntAct/BioGRID) [PMID 35140242]; VTN (BioGRID) [PMID 22939629]; WIZ (IntAct/BioGRID) [PMID 35140242]; XPO1 (BioGRID) [PMID 26673895]; YY1 (IntAct/BioGRID) [PMID 35140242]; ZNF148 (IntAct/BioGRID) [PMID 35140242]; ZNF281 (IntAct/BioGRID) [PMID 35140242]; ZNF326 (BioGRID) [PMID 22939629]; ZNF608 (IntAct/BioGRID) [PMID 35140242]; ZNF609 (IntAct/BioGRID) [PMID 35140242]; ZNF644 (IntAct/BioGRID) [PMID 35140242].